positive regulation of macrophage migration inhibitory factor signaling pathway (GO:2000448)
Mus musculus, miEAA, GO Annotations indirect mature

microRNAs (3):
mmu-miR-150-5p, mmu-miR-654-3p, mmu-miR-9-5p
